# ribonucleoprotein complex assembly (GO:0022618)

Organism: Homo sapiens
Source: miEAA, GO Annotations indirect mature

microRNAs (2):
hsa-miR-18a-3p, hsa-miR-374a-5p
